microRNA set: myofibril (GO:0030016)
Species: Homo sapiens
Database: miEAA, GO Annotations indirect mature

microRNAs (487):
hsa-let-7a-5p, hsa-let-7e-5p, hsa-miR-1-3p, hsa-miR-103a-3p, hsa-miR-106a-5p, hsa-miR-106b-5p, hsa-miR-107, hsa-miR-1185-1-3p, hsa-miR-1185-2-3p, hsa-miR-1185-5p, hsa-miR-1200, hsa-miR-1206, hsa-miR-1224-3p, hsa-miR-1229-3p, hsa-miR-1234-3p, hsa-miR-1236-3p, hsa-miR-1245a, hsa-miR-1252-3p, hsa-miR-1253, hsa-miR-1258, hsa-miR-125a-3p, hsa-miR-126-3p, hsa-miR-126-5p, hsa-miR-1261, hsa-miR-1270,
hsa-miR-1272, hsa-miR-1273h-3p, hsa-miR-1273h-5p, hsa-miR-1277-5p, hsa-miR-1281, hsa-miR-1285-3p, hsa-miR-1291, hsa-miR-1297, hsa-miR-1298-3p, hsa-miR-1303, hsa-miR-1304-3p, hsa-miR-1306-5p, hsa-miR-1307-3p, hsa-miR-130a-3p, hsa-miR-130b-3p, hsa-miR-130b-5p, hsa-miR-1321, hsa-miR-137-3p, hsa-miR-139-5p, hsa-miR-141-3p, hsa-miR-142-3p, hsa-miR-142-5p, hsa-miR-143-5p, hsa-miR-145-5p, hsa-miR-149-3p,
hsa-miR-150-5p, hsa-miR-155-5p, hsa-miR-17-5p, hsa-miR-182-3p, hsa-miR-1825, hsa-miR-183-3p, hsa-miR-185-5p, hsa-miR-186-3p, hsa-miR-18a-5p, hsa-miR-18b-5p, hsa-miR-1909-5p, hsa-miR-190a-3p, hsa-miR-1915-3p, hsa-miR-193b-3p, hsa-miR-193b-5p, hsa-miR-197-3p, hsa-miR-199a-5p, hsa-miR-199b-5p, hsa-miR-19a-3p, hsa-miR-19b-3p, hsa-miR-200a-3p, hsa-miR-203a-3p, hsa-miR-203b-3p, hsa-miR-206, hsa-miR-20a-5p,
hsa-miR-20b-5p, hsa-miR-2117, hsa-miR-214-3p, hsa-miR-216b-3p, hsa-miR-223-3p, hsa-miR-223-5p, hsa-miR-23a-3p, hsa-miR-25-3p, hsa-miR-25-5p, hsa-miR-26a-5p, hsa-miR-26b-5p, hsa-miR-29a-5p, hsa-miR-301a-3p, hsa-miR-301b-3p, hsa-miR-302a-3p, hsa-miR-302b-3p, hsa-miR-302b-5p, hsa-miR-302c-3p, hsa-miR-302d-3p, hsa-miR-302d-5p, hsa-miR-302e, hsa-miR-302f, hsa-miR-3074-3p, hsa-miR-30a-5p, hsa-miR-30b-3p,
hsa-miR-30b-5p, hsa-miR-30c-5p, hsa-miR-30d-5p, hsa-miR-30e-5p, hsa-miR-3117-5p, hsa-miR-3121-3p, hsa-miR-3134, hsa-miR-3144-3p, hsa-miR-3145-5p, hsa-miR-3151-3p, hsa-miR-3155a, hsa-miR-3155b, hsa-miR-3159, hsa-miR-3160-3p, hsa-miR-3162-3p, hsa-miR-3162-5p, hsa-miR-3163, hsa-miR-3166, hsa-miR-3170, hsa-miR-3175, hsa-miR-3176, hsa-miR-3179, hsa-miR-3180-5p, hsa-miR-3187-3p, hsa-miR-3187-5p,
hsa-miR-3189-3p, hsa-miR-3190-5p, hsa-miR-3192-3p, hsa-miR-3192-5p, hsa-miR-32-3p, hsa-miR-32-5p, hsa-miR-3202, hsa-miR-328-3p, hsa-miR-329-3p, hsa-miR-335-5p, hsa-miR-34a-5p, hsa-miR-34b-3p, hsa-miR-3606-3p, hsa-miR-3612, hsa-miR-3614-3p, hsa-miR-3614-5p, hsa-miR-3617-5p, hsa-miR-3618, hsa-miR-362-3p, hsa-miR-3622a-3p, hsa-miR-3622b-3p, hsa-miR-363-3p, hsa-miR-3646, hsa-miR-365a-3p, hsa-miR-365b-3p,
hsa-miR-3660, hsa-miR-3662, hsa-miR-3666, hsa-miR-3667-3p, hsa-miR-367-3p, hsa-miR-3677-5p, hsa-miR-3679-3p, hsa-miR-3679-5p, hsa-miR-3680-5p, hsa-miR-3681-5p, hsa-miR-3689a-3p, hsa-miR-3689b-3p, hsa-miR-3689c, hsa-miR-3689d, hsa-miR-369-3p, hsa-miR-372-3p, hsa-miR-373-3p, hsa-miR-374a-5p, hsa-miR-374b-5p, hsa-miR-377-3p, hsa-miR-377-5p, hsa-miR-378a-5p, hsa-miR-378g, hsa-miR-379-3p, hsa-miR-383-5p,
hsa-miR-384, hsa-miR-3914, hsa-miR-3922-3p, hsa-miR-3926, hsa-miR-3934-5p, hsa-miR-3936, hsa-miR-3941, hsa-miR-3944-5p, hsa-miR-3976, hsa-miR-3977, hsa-miR-410-3p, hsa-miR-411-3p, hsa-miR-411-5p, hsa-miR-412-3p, hsa-miR-421, hsa-miR-4251, hsa-miR-4257, hsa-miR-4270, hsa-miR-4273, hsa-miR-4276, hsa-miR-4280, hsa-miR-4282, hsa-miR-4284, hsa-miR-4295, hsa-miR-4306,
hsa-miR-4311, hsa-miR-432-5p, hsa-miR-4324, hsa-miR-4329, hsa-miR-4424, hsa-miR-4434, hsa-miR-4435, hsa-miR-4438, hsa-miR-4441, hsa-miR-4443, hsa-miR-4446-5p, hsa-miR-4454, hsa-miR-4465, hsa-miR-4470, hsa-miR-4477a, hsa-miR-448, hsa-miR-4485-5p, hsa-miR-4486, hsa-miR-4495, hsa-miR-4506, hsa-miR-450b-3p, hsa-miR-4516, hsa-miR-452-3p, hsa-miR-4526, hsa-miR-4531,
hsa-miR-4534, hsa-miR-454-3p, hsa-miR-455-3p, hsa-miR-4633-5p, hsa-miR-4635, hsa-miR-4638-5p, hsa-miR-4644, hsa-miR-4662a-5p, hsa-miR-4671-3p, hsa-miR-4680-5p, hsa-miR-4693-3p, hsa-miR-4695-3p, hsa-miR-4699-3p, hsa-miR-4701-5p, hsa-miR-4704-5p, hsa-miR-4716-5p, hsa-miR-4722-3p, hsa-miR-4724-3p, hsa-miR-4726-3p, hsa-miR-4728-5p, hsa-miR-4735-3p, hsa-miR-4739, hsa-miR-4747-5p, hsa-miR-4753-3p, hsa-miR-4755-3p,
hsa-miR-4755-5p, hsa-miR-4756-5p, hsa-miR-4757-5p, hsa-miR-4760-5p, hsa-miR-4762-3p, hsa-miR-4766-5p, hsa-miR-4768-5p, hsa-miR-4771, hsa-miR-4772-3p, hsa-miR-4772-5p, hsa-miR-4773, hsa-miR-4775, hsa-miR-4781-3p, hsa-miR-4789-3p, hsa-miR-4789-5p, hsa-miR-4798-3p, hsa-miR-483-5p, hsa-miR-484, hsa-miR-488-3p, hsa-miR-491-3p, hsa-miR-493-3p, hsa-miR-494-3p, hsa-miR-495-3p, hsa-miR-498-5p, hsa-miR-5003-5p,
hsa-miR-5006-3p, hsa-miR-500b-3p, hsa-miR-5011-5p, hsa-miR-505-3p, hsa-miR-5087, hsa-miR-5088-3p, hsa-miR-5089-5p, hsa-miR-5094, hsa-miR-513a-3p, hsa-miR-513c-3p, hsa-miR-514a-3p, hsa-miR-514b-3p, hsa-miR-5189-5p, hsa-miR-518a-5p, hsa-miR-5190, hsa-miR-5192, hsa-miR-5193, hsa-miR-5195-3p, hsa-miR-5196-5p, hsa-miR-519d-3p, hsa-miR-519d-5p, hsa-miR-520a-3p, hsa-miR-520b-3p, hsa-miR-520c-3p, hsa-miR-520d-3p,
hsa-miR-520e-3p, hsa-miR-520f-3p, hsa-miR-520g-3p, hsa-miR-520h, hsa-miR-526b-3p, hsa-miR-526b-5p, hsa-miR-527, hsa-miR-539-5p, hsa-miR-544a, hsa-miR-544b, hsa-miR-548aa, hsa-miR-548ac, hsa-miR-548ae-3p, hsa-miR-548ah-3p, hsa-miR-548aj-3p, hsa-miR-548am-3p, hsa-miR-548ao-5p, hsa-miR-548ap-3p, hsa-miR-548aq-3p, hsa-miR-548at-5p, hsa-miR-548av-5p, hsa-miR-548ax, hsa-miR-548bb-3p, hsa-miR-548c-3p, hsa-miR-548d-3p,
hsa-miR-548h-3p, hsa-miR-548j-3p, hsa-miR-548k, hsa-miR-548n, hsa-miR-548s, hsa-miR-548t-3p, hsa-miR-548x-3p, hsa-miR-548z, hsa-miR-552-3p, hsa-miR-556-3p, hsa-miR-5584-5p, hsa-miR-5587-5p, hsa-miR-5589-3p, hsa-miR-5590-3p, hsa-miR-561-3p, hsa-miR-5680, hsa-miR-5681a, hsa-miR-5683, hsa-miR-5688, hsa-miR-569, hsa-miR-5692a, hsa-miR-5692b, hsa-miR-5692c, hsa-miR-5693, hsa-miR-5694,
hsa-miR-5698, hsa-miR-5703, hsa-miR-574-5p, hsa-miR-576-3p, hsa-miR-577, hsa-miR-578, hsa-miR-582-3p, hsa-miR-582-5p, hsa-miR-588, hsa-miR-589-3p, hsa-miR-603, hsa-miR-6073, hsa-miR-6086, hsa-miR-612, hsa-miR-6134, hsa-miR-619-5p, hsa-miR-620, hsa-miR-623, hsa-miR-627-3p, hsa-miR-633, hsa-miR-640, hsa-miR-641, hsa-miR-6499-3p, hsa-miR-650, hsa-miR-6500-3p,
hsa-miR-6504-3p, hsa-miR-6505-5p, hsa-miR-6506-5p, hsa-miR-6508-5p, hsa-miR-6513-3p, hsa-miR-6515-3p, hsa-miR-6516-3p, hsa-miR-6516-5p, hsa-miR-655-5p, hsa-miR-658, hsa-miR-660-3p, hsa-miR-663a, hsa-miR-670-3p, hsa-miR-6727-3p, hsa-miR-6728-5p, hsa-miR-6729-3p, hsa-miR-6730-5p, hsa-miR-6734-3p, hsa-miR-6741-3p, hsa-miR-6741-5p, hsa-miR-6744-3p, hsa-miR-6747-3p, hsa-miR-6747-5p, hsa-miR-6750-5p, hsa-miR-6753-5p,
hsa-miR-6754-3p, hsa-miR-6754-5p, hsa-miR-6757-3p, hsa-miR-6758-5p, hsa-miR-676-5p, hsa-miR-6761-5p, hsa-miR-6764-5p, hsa-miR-6765-3p, hsa-miR-6770-5p, hsa-miR-6775-3p, hsa-miR-6778-3p, hsa-miR-6779-5p, hsa-miR-6780a-5p, hsa-miR-6782-3p, hsa-miR-6782-5p, hsa-miR-6784-3p, hsa-miR-6785-5p, hsa-miR-6790-3p, hsa-miR-6791-3p, hsa-miR-6799-5p, hsa-miR-6801-5p, hsa-miR-6807-5p, hsa-miR-6808-5p, hsa-miR-6809-3p, hsa-miR-6817-3p,
hsa-miR-6821-3p, hsa-miR-6822-5p, hsa-miR-6829-3p, hsa-miR-6833-3p, hsa-miR-6840-3p, hsa-miR-6843-3p, hsa-miR-6847-5p, hsa-miR-6848-3p, hsa-miR-6849-5p, hsa-miR-6851-5p, hsa-miR-6855-5p, hsa-miR-6856-5p, hsa-miR-6860, hsa-miR-6862-3p, hsa-miR-6864-5p, hsa-miR-6867-5p, hsa-miR-6869-5p, hsa-miR-6878-3p, hsa-miR-6880-5p, hsa-miR-6883-3p, hsa-miR-6883-5p, hsa-miR-6890-3p, hsa-miR-6890-5p, hsa-miR-7106-5p, hsa-miR-7107-5p,
hsa-miR-7110-3p, hsa-miR-7113-5p, hsa-miR-7151-3p, hsa-miR-7153-3p, hsa-miR-7156-3p, hsa-miR-7156-5p, hsa-miR-7158-3p, hsa-miR-7159-5p, hsa-miR-7162-3p, hsa-miR-7515, hsa-miR-764, hsa-miR-767-5p, hsa-miR-769-3p, hsa-miR-7847-3p, hsa-miR-7849-3p, hsa-miR-7852-3p, hsa-miR-8054, hsa-miR-8061, hsa-miR-8062, hsa-miR-8067, hsa-miR-8068, hsa-miR-8075, hsa-miR-8079, hsa-miR-8082, hsa-miR-8084,
hsa-miR-8485, hsa-miR-873-5p, hsa-miR-874-5p, hsa-miR-875-5p, hsa-miR-888-3p, hsa-miR-92a-3p, hsa-miR-92b-3p, hsa-miR-93-5p, hsa-miR-942-3p, hsa-miR-944, hsa-miR-9500, hsa-miR-99a-5p
